Organism: Homo sapiens
Source: Harmonizome dataset TISSUES Experimental Tissue Protein Expression Evidence Scores
Set type: tissue
Association: protein-tissue associations by integrating evidence from experimental studies
Measurement: association by data aggregation

Genes (85):
- RPL30 (ribosomal protein L30)
- ARHGDIB (Rho GDP dissociation inhibitor beta)
- RPL36A (ribosomal protein L36a)
- EEF2 (eukaryotic translation elongation factor 2)
- RPS13 (ribosomal protein S13)
- RPS11 (ribosomal protein S11)
- RPS16 (ribosomal protein S16)
- RPS15 (ribosomal protein S15)
- RPS19 (ribosomal protein S19)
- TMA7 (translation machinery associated 7 homolog)
- LDHA (lactate dehydrogenase A)
- RPL41 (ribosomal protein L41)
- RPL27A (ribosomal protein L27a)
- RPLP2 (ribosomal protein lateral stalk subunit P2)
- RPLP1 (ribosomal protein lateral stalk subunit P1)
- RPLP0 (ribosomal protein lateral stalk subunit P0)
- NUP210L (nucleoporin 210 like)
- PCLAF (PCNA clamp associated factor)
- RPS15A (ribosomal protein S15a)
- NPM1 (nucleophosmin 1)
- RPS18 (ribosomal protein S18)
- TMSB4XP8 (TMSB4X pseudogene 8)
- RPS5 (ribosomal protein S5)
- RPS9 (ribosomal protein S9)
- RPS8 (ribosomal protein S8)
- RPL28 (ribosomal protein L28)
- RPL24 (ribosomal protein L24)
- RPL27 (ribosomal protein L27)
- RPL23 (ribosomal protein L23)
- TPT1 (tumor protein, translationally-controlled 1)
- RPS6 (ribosomal protein S6)
- RPS7 (ribosomal protein S7)
- SLC25A5 (solute carrier family 25 member 5)
- RPL14 (ribosomal protein L14)
- RPL11 (ribosomal protein L11)
- RPL19 (ribosomal protein L19)
- PLEKHA7 (pleckstrin homology domain containing A7)
- FAU (FAU ubiquitin like and ribosomal protein S30 fusion)
- HNRNPA2B1 (heterogeneous nuclear ribonucleoprotein A2/B1)
- CCND3 (cyclin D3)
- RPS27A (ribosomal protein S27a)
- RPL10A (ribosomal protein L10a)
- RPL32 (ribosomal protein L32)
- CALM2 (calmodulin 2)
- RPS23 (ribosomal protein S23)
- RPS21 (ribosomal protein S21)
- RPS28 (ribosomal protein S28)
- RPS29 (ribosomal protein S29)
- TMSB4X (thymosin beta 4 X-linked)
- RPL8 (ribosomal protein L8)
- RPL9 (ribosomal protein L9)
- RPL6 (ribosomal protein L6)
- RPS25 (ribosomal protein S25)
- RPS24 (ribosomal protein S24)
- ANP32B (acidic nuclear phosphoprotein 32 family member B)
- RPL17P9 (ribosomal protein L17 pseudogene 9)
- RPL18A (ribosomal protein L18a)
- SNRPD2 (small nuclear ribonucleoprotein D2 polypeptide)
- TRBC1 (T cell receptor beta constant 1)
- TRBC2 (T cell receptor beta constant 2)
- YBX1 (Y-box binding protein 1)
- UBA52 (ubiquitin A-52 residue ribosomal protein fusion product 1)
- RPL37A (ribosomal protein L37a)
- RPL4 (ribosomal protein L4)
- RPL5 (ribosomal protein L5)
- CHCHD2P9 (coiled-coil-helix-coiled-coil-helix domain containing 2 pseudogene 9)
- EEF1B2 (eukaryotic translation elongation factor 1 beta 2)
- RBFOX2 (RNA binding fox-1 homolog 2)
- RPL37 (ribosomal protein L37)
- EIF1 (eukaryotic translation initiation factor 1)
- RPS3A (ribosomal protein S3A)
- KIF23 (kinesin family member 23)
- RPL39 (ribosomal protein L39)
- EIF3L (eukaryotic translation initiation factor 3 subunit L)
- LONP1 (lon peptidase 1, mitochondrial)
- NONO (non-POU domain containing octamer binding)
- NOP53 (NOP53 ribosome biogenesis factor)
- RACK1 (receptor for activated C kinase 1)
- B2M (beta-2-microglobulin)
- H3-5 (H3.5 histone)
- H2AZ1 (H2A.Z variant histone 1)
- TMSB10 (thymosin beta 10)
- UBB (ubiquitin B)
- UBC (ubiquitin C)
- RPL34 (ribosomal protein L34)

Gene list: leukemia cell
A cancer cell of the white blood cells. Leukaemias are grouped by how quickly the disease develops (acute or chronic) as well as by the type of blood cell that is affected. (BRENDA Tissue and Enzyme Source Ontology, BTO_0001271)
